melanosome assembly
Mus musculus, Gene Ontology annotations

The aggregation, arrangement and bonding together of a set of components to form a melanosome, a tissue-specific, membrane-bounded cytoplasmic organelle within which melanin pigments are synthesized and stored.

Identifier: GO:1903232
Synonyms: melanosome formation
Parent terms: is a melanosome organization; is a organelle assembly
Aspect: biological process
Evidence codes: IBA biological aspect of ancestor; IEA electronic annotation; IMP mutant phenotype; ISO sequence orthology; ISS sequence or structural similarity; NAS non-traceable author statement

Genes annotated directly (20):
- Abcb6 (ATP-binding cassette, sub-family B member 6): involved in, ISS; IEA; ISO
- Ap1b1 (adaptor protein complex AP-1, beta 1 subunit): involved in, NAS PMID:23247405
- Ap1g1 (adaptor protein complex AP-1, gamma 1 subunit): involved in, NAS PMID:23247405
- Ap1m1 (adaptor-related protein complex AP-1, mu subunit 1): involved in, NAS PMID:23247405
- Ap1s1 (adaptor protein complex AP-1, sigma 1): involved in, NAS PMID:23247405
- Ap1s2 (adaptor-related protein complex 1, sigma 2 subunit): involved in, NAS PMID:23247405
- Ap1s3 (adaptor-related protein complex AP-1, sigma 3): involved in, NAS PMID:23247405
- Ap3b1 (adaptor-related protein complex 3, beta 1 subunit): acts upstream of or within, IMP PMID:15537701 | involved in, NAS PMID:23247405
- Ap3d1 (adaptor-related protein complex 3, delta 1 subunit): involved in, NAS PMID:23247405
- Ap3m1 (adaptor-related protein complex 3, mu 1 subunit): involved in, NAS PMID:23247405
- Ap3s1 (adaptor-related protein complex 3, sigma 1 subunit): involved in, NAS PMID:23247405
- Ap3s2 (adaptor-related protein complex 3, sigma 2 subunit): involved in, NAS PMID:23247405
- Hps1 (HPS1, biogenesis of lysosomal organelles complex 3 subunit 1): involved in, NAS PMID:23174301; ISS; IBA; ISO
- Hps3 (HPS3, biogenesis of lysosomal organelles complex 2 subunit 1): involved in, NAS PMID:23247405
- Hps4 (HPS4, biogenesis of lysosomal organelles complex 3 subunit 2): involved in, NAS PMID:23174301; ISS; IBA; IEA; 1 more
- Hps5 (HPS5, biogenesis of lysosomal organelles complex 2 subunit 2): involved in, NAS PMID:23247405
- Hps6 (HPS6, biogenesis of lysosomal organelles complex 2 subunit 3): involved in, NAS PMID:23247405
- Rab32 (RAB32, member RAS oncogene family): involved in, ISS; ISO
- Rab38 (RAB38, member RAS oncogene family): involved in, ISS; IEA; ISO
- Slc24a5 (solute carrier family 24, member 5): involved in, ISO (occurs in skin) PMID:23364476

Complexes and other annotated entities (7):
- BLOC-2 complex: involved in, NAS PMID:23247405
- BLOC-3 complex: involved in, NAS PMID:23174301
- Ubiquitous AP-1 Adaptor complex, sigma1a variant: involved in, NAS PMID:23247405
- Ubiquitous AP-1 Adaptor complex, sigma1b variant: involved in, NAS PMID:23247405
- Ubiquitous AP-1 Adaptor complex, sigma1c variant: involved in, NAS PMID:23247405
- Ubiquitous AP-3 Adaptor complex, sigma3a variant: involved in, NAS PMID:23247405
- Ubiquitous AP-3 Adaptor complex, sigma3b variant: involved in, NAS PMID:23247405
